Organism: Homo sapiens
Source: miEAA, NPInter mature

microRNAs (13):
- hsa-miR-195-3p
- hsa-miR-6838-5p
- hsa-miR-30d-3p
- hsa-miR-30b-3p
- hsa-miR-503-5p
- hsa-miR-30c-1-3p
- hsa-miR-16-1-3p
- hsa-miR-30a-3p
- hsa-miR-497-3p
- hsa-miR-424-3p
- hsa-miR-15b-3p
- hsa-miR-30e-3p
- hsa-miR-15a-3p

microRNA set: KIAA0226L
